2-hydroxyglutaric aciduria
Drosophila melanogaster, Alliance of Genome Resources disease annotations

An amino acid metabolic disorder that is an autosomal recessive neurometabolic disorder characterized by the significant elevation of urinary levels of hydroxyglutaric acid causing progressive brain damage.

Identifier: DOID:0050573
Synonyms: 2-Hga; 2-hydroxyglutaricaciduria
Parent terms: is a Metabolic Brain Diseases, Inborn; is a amino acid metabolic disorder
Child terms with annotated genes: L-2-hydroxyglutaric aciduria (1); D-2-hydroxyglutaric aciduria (2); combined D-2- and L-2-hydroxyglutaric aciduria (1)
Evidence codes: IEA electronic annotation

Associated genes (2):
- L2HGDH (L-2-hydroxyglutarate dehydrogenase): implicated via orthology, IEA based on L2HGDH (Hsa)
- sea (scheggia): implicated via orthology, IEA based on SLC25A1 (Hsa)

Further genes annotated to more specific terms (2):
Idh, D2hgdh
